Disease: gallbladder adenocarcinoma
Species: Danio rerio
Database: Alliance of Genome Resources disease annotations
Description: A gallbladder carcinoma that derives from epithelial cells of glandular origin.
Identifier: DOID:3500
Synonyms: adenocarcinoma of the gallbladder
Parent terms: is a adenocarcinoma; is a gallbladder carcinoma
Evidence codes: IEA electronic annotation

Associated genes (5):
- ace (angiotensin I converting enzyme (peptidyl-dipeptidase A) 1): implicated via orthology, IEA based on ACE (Hsa)
- cdk1 (cyclin dependent kinase 1): marker via orthology, IEA based on CDK1 (Hsa)
- ddr2a (discoidin domain receptor tyrosine kinase 2a): implicated via orthology, IEA based on DDR2 (Hsa)
- ddr2b (discoidin domain receptor tyrosine kinase 2b): implicated via orthology, IEA based on DDR2 (Hsa)
- ifitm1 (interferon induced transmembrane protein 1): implicated via orthology, IEA based on IFITM1 (Hsa)
